Transcription factor: REL (REL proto-oncogene, NF-kB subunit)
Species: Homo sapiens
Database: ChEA3 tissue library, heart
Content: genes co-expressed with the factor in samples of this tissue

Co-expressed genes (300):
FAM241A KYNU RPAP2 ZNF493 ORC4 NOPCHAP1 TMEM45A MYORG BRAF ATXN7 MIPOL1 GADL1 SPINK9 ALG11 NRDE2 CCDC144A POC1B EYS NPAT ZNF652 ZNF100 SOX6 KMT2E MMS22L ZNF440
CRYBB2P1 ZC3H11D CCDC122 SANBR MYSM1 RP11-484L7.2 TNRC6B RP11-124L9.2 GARRE1 SLC35E3 ANKRD36B MCF2L2 ATP10B REV3L REXO1L1P GOLGA2P5 ASH1L PIAS2 ASTN2 KLRD1 CEP135 FNTA HELB ZNF562 RP11-536C10.3
ABCA8 CASP10 THADA METTL2B SPATA6L C5AR2 CEP295 C4BPB ZNF320 OPHN1 ZSWIM1 VTI1A RP11-169L17.3 ATR MTRFR CCDC125 C6orf163 ZNF677 POU5F2 AGO3 AL023806.1 EPB41L4A KPNA5 CCDC30 SGK3
UBN2 PEAK1 ZBTB40 PDE6A ATM ZNF439 CYB5R5 ZNF26 ZNF844 MDM4 TMEM68 THAP5 SPEN PHC3 ZDHHC15 TYW5 TMC2 SMG1P3 RP11-454F8.2 DCAF16 ZNF544 MBD5 HNRNPA1P54 AKAP9 UGGT2
KMT2C TNFRSF9 KIR3DX1 SHC4 INIP AKR1B15 C12orf76 STK33 MRE11 TCEANC2 LCLAT1 MPV17L NT5DC3 ERVW-1 ZNF585A LINC02898 NKTR SHISA9 AC073333.1 PAAF1 BLOC1S6 GSG1 ASB3 EPPIN ZNF486
PLEKHH2 TRPM7 TAF8 LPP SLC60A2 BDP1 DICER1 INTU CFAP54 WTIP TMEM116 POU2F1 CILK1 C8orf34 TMEM212 STK3 ATAD2B ADH4 PCDHA4 TMEM213 FBXO15 NPFFR1 ZSCAN30 POTEC CTCFL
PRDM7 ABCC9 RPS6KA5 BOD1L1 CEP76 MYO9A SLC33A1 CCDC144BP TUT4 PABPC1P11 UGT1A1 WDFY3 LRRTM2 CDKL5 GLIPR1L2 TBC1D8B ZNF556 N4BP2L2 DHODH OMG CNKSR3 TIGD1 RRP8 RP1-76C18.1 RAB11FIP1P1
USPL1 SMG1 NBPF19 SSH2 ZNF431 TASOR CLN5 ITK ACAP2 CSMD3 FAM111A SEC14L6 SLFN12L GTF2H2 APOL4 PROSER3 EFCAB6 RALGAPA1P1 RP11-2J18.1 ZNF91 RP11-767N6.2 ZNF445 NANOGP5 PRKD3 SYNE2
ST7L NIN AC124914.3 NIBAN3 KMT2A DGKH CENPC USP54 ZBTB25 FRK USP33 TTC19 GK5 RP11-119H12.4 CLDN20 ZBTB43 SENP7 LATS1 ZNF83 NAV3 RP11-386I23.1 RP11-203I2.2 BRD10 HIPK3 CYP4F8
CEP350 ZNF483 CEP43 ZMAT1 RP11-320P11.1 RAPGEF2 MRNIP HECA BIRC6 ZNF430 SECISBP2L SAG ZNF407 TRPV1 RP11-274B21.1 PPIAL4G LRMDA NPIPB4 PPP1R9A SDCCAG8 NR2C2 KIAA0825 NFIA RASGRP3 ZNF260
MRPS17P1 TAF1 ZNF253 AP1G1 TBC1D32 ADARB1 RP11-526A4.1 TSPAN19 ZKSCAN3 HTN3 GCNT3 MTPAP SCAPER RPL12P20 DDHD1 QRSL1P3 CTD-2179L22.1 DNAL1 ZNF37BP DELEC1 CLEC2D ARL17A DDX18P1 RPS20P22 KANSL1
ZNF333 ZNF429 NTRK3 ACBD7 SPAST TRMT10B ZNF765 CCDC83 UTRN GPR18 MKLN1 AP005901.1 SLC51A RAPGEF6 PCM1 PATE4 NME6 GRM6 HOOK3 RALGAPA1 RP4-814D15.1 SPG11 ZNF724 RP3-415N12.1 USF3
